Organism: Homo sapiens
Source: MSigDB 2026.2.Hs, Human Phenotype Ontology

Members (68):
ALG12, BRWD1, CCDC39, CCDC40, CCNO, CFAP221, CFAP298, CFAP300, CFAP74, CLCN7, CLXN, DAW1, DNAAF1, DNAAF11, DNAAF19, DNAAF2, DNAAF3, DNAAF4, DNAAF5, DNAAF6, DNAH1, DNAH11, DNAH5, DNAH7, DNAH9,
DNAI1, DNAI2, DNAJB13, DNAL1, DRC1, DRC2, DRC4, FOXJ1, GAS2L2, HYDIN, LRRC56, MCIDAS, NEK10, NLRP1, NME5, NME8, ODAD1, ODAD2, ODAD3, ODAD4, OFD1, OSBPL2, OSTM1, RAG1, RAG2,
RPGR, RSPH1, RSPH3, RSPH4A, RSPH9, SASH3, SLC29A3, SNX10, SPAG1, SPEF2, SPINK5, STK36, TAP2, TCIRG1, TM2D3, TNFSF11, TTC12, ZMYND10

Gene set: HP_CHRONIC_RHINITIS
Chronic rhinitis. Chronic inflammation of the nasal mucosa. [https://orcid.org/0000-0002-0736-9199]
Exact source: HP:0002257
